Curated Gene Ontology annotations of one organism
Evidence codes: ISS sequence or structural similarity

follicle-stimulating hormone activity (molecular function, GO:0016913)
- CGA (Glycoprotein hormones alpha chain): enables, ISS
- FSHB (Follitropin subunit beta): enables, ISS

extracellular exosome (cellular component, GO:0070062)
- Apoe (Apolipoprotein E): located in, ISS

extracellular region (cellular component, GO:0005576)
- CGA: located in, ISS
- Apoe: located in, ISS
- FSHB: located in, ISS

extracellular vesicle (cellular component, GO:1903561)
- Apoe: located in, ISS

follicle-stimulating hormone complex (cellular component, GO:0016914)
- CGA: part of, ISS
- FSHB: part of, ISS

multivesicular body, internal vesicle (cellular component, GO:0097487)
- Apoe: located in, ISS

G protein-coupled receptor signaling pathway (biological process, GO:0007186)
- CGA: involved in, ISS
- FSHB: involved in, ISS

melanosome organization (biological process, GO:0032438)
- Apoe: involved in, ISS

positive regulation of steroid biosynthetic process (biological process, GO:0010893)
- CGA: involved in, ISS

regulation of signaling receptor activity (biological process, GO:0010469)
- CGA: involved in, ISS

Organism: Mastomys coucha
